side of membrane
Rattus norvegicus, Gene Ontology annotations

A cellular component consisting of one leaflet of a membrane bilayer and any protein embedded or anchored in it or attached to its surface.

Identifier: GO:0098552
Parent terms: is a cellular anatomical structure; part of membrane
Child terms with annotated genes: external side of plasma membrane (425); cytoplasmic side of membrane (274); lumenal side of membrane (56)
Aspect: cellular component
Further genes annotated only to more specific terms: 740
Evidence codes: IEA electronic annotation

Genes annotated directly (1):
- Ptprc (protein tyrosine phosphatase, receptor type, C): located in, IEA
